BMP2K (BMP2 inducible kinase)
Homo sapiens, KEA3, PhosD.All library

Content: substrates predicted by PhosD

Predicted substrates (7):
- LASP1 (LIM and SH3 protein 1)
- ATF2 (activating transcription factor 2)
- SUZ12 (SUZ12 polycomb repressive complex 2 subunit)
- TRIP6 (thyroid hormone receptor interactor 6)
- TES (testin LIM domain protein)
- ZNF384 (zinc finger protein 384)
- ZHX1 (zinc fingers and homeoboxes 1)
